# TG(18:3(9Z,12Z,15Z)/20:2n6/18:3(9Z,12Z,15Z))

Organism: Homo sapiens
Source: Harmonizome dataset HMDB Metabolites of Enzymes
Set type: metabolite
Association: protein-metabolite associations by manual literature curation
Measurement: association by literature curation

Genes (34):
MOGAT3, MTTP, CETP, APOA1, LIPC, PNLIPRP1, APOE, LPL, APOA4, P4HB, CPT1A, PLB1, CD36, DGAT1, CPT2, MOGAT1, LIPA, APOA5, MOGAT2, CPT1B, LIPF, MGLL, PNPLA3, CES1, LIPE,
PNPLA4, PNLIP, SLC27A1, LIPG, APOC3, DGAT2, APOB, CEL, PNLIPRP2

Link: http://www.hmdb.ca/metabolites/HMDB55267
